# PMC6683136-41598 2019 47363 MOESM4 ESM.xlsx-GENE SET-Positive Correlation Of ZEB1 And Other Genes ZEB1

Organism: Homo sapiens
Source: Enrichr library Rummagene transcription factors
Set type: gene sets mined from supplementary tables of open-access papers
Resource: https://rummagene.com/

Genes (1302):
ELL2 ATL3 COL9A3 VGLL4 TSHZ3 SACS KIAA2012 PCM1 EDNRA SLC6A6 TNFRSF19 SPATS2L SMC5 SRI HRH1 SH3GLB1 ZDHHC20 DSEL MACF1 MARCHF7 ZNF148 EFCAB3 ETV6 ZFPM2 SYTL4
NAALADL2 GALNT7 SPA17 CGRRF1 WWTR1 PDS5B STAMBPL1 SCAI LTBP3 SYNJ2 SRPX OCIAD2 PHF10 NEK10 COL10A1 TLR4 ABHD17C DNTTIP1 TCAF1 TMEM132B PRICKLE2 ANTXR2 FGD5 PPP4R3B TBL1XR1
PHC3 FGFRL1 MCFD2 ARL6IP6 RABL3 NDST3 PLEKHH2 RAB22A EDEM3 KDM7A TVP23C PALS1 DYNC1I2 BICC1 TMED7-TICAM2 EML1 ZMYM2 CAB39 RASSF8 PPP1R12A COL7A1 ZFTA IFNAR2 VPS13B TCF12
PAK2 MAP4K4 RBPJ ATG16L1 KBTBD3 MAN2A1 FAP TRIP12 GCNT1 ARL10 WDR75 FBN2 GORAB OR2T5 PLEKHG2 NUP160 HTR1B CSGALNACT1 SORCS2 ITGB3 ZFHX4 MIA2 OSBPL6 CDK6 CASP7
CNTN4 MIB1 CHST1 STEAP2 NTRK2 PCDH12 ARHGEF9 ZFR CLMP PIBF1 SESTD1 FGF5 ARID4B LHFPL6 OXR1 MCL1 TTL POGLUT1 KLRC4 DPF3 LGI2 CSNK1A1 IGFBP3 RASSF9 MAN1A2
TRABD2B LCA5 FILIP1 MAML2 RBBP9 TUT7 CWC22 DRC9 CDH11 PLEKHG5 RNF157 WNT5A NCAM1 RFX8 VEGFC DUSP1 MARCHF10 SPARC SIX1 TTBK2 TXNDC15 CHRNA9 ACTR2 MTX3 NREP
LPAR4 TMC1 ZNF804A MYCT1 CDR2 HCFC2 IFT57 GLT8D2 ZBTB26 CEP120 DPYSL3 PHLDB1 KLHL20 PHF21A MAP4K5 MCU FZD8 SEC14L2 PROSER2 MRC2 DCUN1D1 SMC4 TNFRSF10B ZNF445 THAP1
ABCA6 DHX36 NETO1 ZNF143 MIS18BP1 MECOM REEP3 SERTAD2 MAPK8 GAL3ST1 GFPT2 ADAMTS4 CNTRL DSE ESM1 NPR2 FBXO38 ZCCHC24 WEE1 PDE7B GUCY1B1 VSNL1 FJX1 ZNF25 STK32B
NFAT5 DPYD FSD1 CACNG7 NUP54 TSHZ2 SMTN STIM2 LEPR TC2N PALM3 TRAF1 PNP CUL5 EGR2 UBR3 PCDHB10 FAM20C SHROOM4 TEK PSMD5 YES1 GRIA2 RANBP2 NAGS
MOSMO TUSC3 CRK ELK3 TSPAN13 MFAP3 IBTK IL31RA SLC20A2 GALNT4 PALLD LTBP1 KIAA0586 FNDC3A CALHM5 NRP1 FAT4 AGTR1 FRMD3 RCN1 SH3PXD2A LMO4 GDNF NHSL2 CHN1
AKAP10 STX2 SP4 CFAP210 NDRG4 EMB GPX7 SULF1 KCNG1 LOXL3 PLPP3 ACOX2 RGS4 NBEA FGFR1 POLR1B TP53BP1 SLC12A6 TMX3 AARD MYOF CCDC68 PGAP1 ZFP14 CAMK1
KIF16B ETV1 SCG2 CWF19L2 MRPS6 BMP8A SMAD9 ATAD2B CCIN NEDD4 CAVIN2 KLRC4-KLRK1 SPRED3 PPIL3 GLIS3 NID2 RPGRIP1L FOXL1 FBXW7 ID3 TMTC3 GPR12 FRMPD4 STXBP4 ATRX
SLC16A2 SLC4A8 MARK3 CDH19 LRCH2 AKR1C2 ADAM19 LAMC1 PEX13 USP34 PDGFRA KCTD6 RUNX1 CMTM1 CBL CPE FSIP1 SRPX2 NECTIN3 GLCE DOCK11 VCL PCOLCE HAS2 UAP1
PIANP LIMS1 PPIL4 SCAF11 NOVA1 FGF7 COPS2 VASH1 PSD3 TOP2B SNX16 TENT5A THSD7A SLC8A1 ASTN2 ELMO1 GALNT13 SLC4A7 HIPK3 PCDHB14 AMOTL1 SEC62 BPNT2 ITGA1 FERMT2
TBC1D9 TCF4 PDGFRB FEZ2 REST TMEM158 CEP290 FREM2 UGGT1 KCNF1 SERINC3 ADGRL4 PTPN4 REP15 ID2 CD302 PTPRZ1 RIF1 KIAA1549 MTMR11 PPP1CB SPOCD1 KCNA1 KIF2A CGB1
SGCE EHBP1 STEAP1 HEPH A4GALT ABCC9 GHRHR ACSL4 NAV1 ACVR1 FOXP1 COL6A1 KLF12 ISLR2 SMAD5 PLXDC2 CTAGE6 DNAL1 IKBIP POGLUT3 OR2T29 NPTN ZFP1 KCTD12 LRRC4C
ZEB1 MBOAT2 EPB41L2 HOOK3 CHRDL1 DCBLD2 THSD4 FZD1 MPHOSPH10 TIA1 PCDHB12 NAB1 MAP2K1 PCDH11Y TTLL11 EHBP1L1 PCNX1 DZIP1 CTTNBP2NL CSGALNACT2 SNAPC3 ETV3L TGFBI ARID4A EXTL2
ANGPT1 CYB5D1 MANEA CCDC152 CEP170 KLHL4 CHRM3 FAM180A SIRT1 KCNT1 EFNB2 TICAM2 CMTM8 DOCK5 CPXM2 KIF20B SAMD8 RSPRY1 EBF1 RASGRF2 FKTN CACNG8 TGFB1 ZNF516 FLT1
CDYL2 CHRM2 PLD5 MAP3K2 SLC22A4 ZBTB6 PHAX COLEC12 AKR1C1 ANGPTL2 TGFBR2 RGS17 TNFRSF10C CHST7 CHST2 NRG1 SEC23A FNDC3B FBXL3 BBX ROR1 EPHA7 BACE1 ASB1 ASCC3
UBXN7 GOLIM4 CASK EPHB3 LAYN NID1 PLCE1 B3GNT5 JAG1 NGEF PXYLP1 RAP1A TOR1B TASOR2 ARFIP1 PPP1R9A F2RL1 CEP57L1 GPR176 G2E3 TBCEL CXCL5 TENT4A USP1 CD93
MAST4 INSYN2A HEG1 PRRX1 LUM ATP13A3 VOPP1 ROCK2 PITPNC1 CCNYL1 SHOC2 NDE1 CTAGE8 SGO2 MEF2A C5 PRKCA KCNA4 ODAD4 RAB14 SYT17 PCDHB9 TRPC6 TRPS1 VHL
SLC20A1 IL17RD ITCH PMS1 BDKRB1 TMEM167A ARHGEF3 TNKS2 B3GALNT2 NCMAP PLAUR PODXL NTM LRP6 TSPAN5 LRP1B CFAP36 CALCRL RASA1 CGB7 PJA2 C2CD2 CDKL1 FAM241A SNX1
JAM3 CYRIA ALKBH8 ZNF791 SERPINB2 JMJD1C MYADM RAB31 CCDC88A KCNN4 SENP1 GALNT10 TMC7 INHBA LPAR1 GNG2 ATP11B CEP97 SORCS1 BMPER NR3C1 MYLK MDFIC SMIM3 NFIB
SNED1 KLHL5 DCAF17 KIAA0825 TLR2 UBXN4 HAPSTR1 CTDSPL2 PLAU PCDH9 FGD6 NAP1L3 EFHC2 ZNF280D SETD2 ZC3H15 TWSG1 SLC12A2 ATG12 KHDRBS3 SLC35G2 ADCY7 IL6ST SPEG MTMR6
EFEMP2 AASDHPPT ATP11C ANO1 LRRIQ1 ERGIC2 IGSF9B ADAMTSL3 MMP16 FAM171A1 MAN1A1 CUL4B STEAP3 ITPRID2 CDK19 ITGAV ADGRL2 SF3B1 ABI2 FBN1 PDZD2 GREM2 PCDHB11 ROCK1 ARHGAP21
SPTY2D1 KIF5B MORC4 ERG NT5E LTBP2 SPAST ANPEP APLP2 PTPRD ERLIN1 TRAM2 SPRY2 EDIL3 CCDC170 PHKB ZNF260 TGOLN2 FBXW2 PDZD8 SNTB2 IFT38 JCAD ST6GALNAC6 KRR1
LRIG1 TCP11L1 ERRFI1 CCNYL2 LMAN1 FAT3 PLEKHM3 CCDC192 ITIH5 BTBD3 ESF1 ZNF286B CDC40 PALM2AKAP2 TBX15 ROBO1 AIDA CHD9 CCDC82 CGB3 HERC4 CGB5 PDLIM5 ARL13B FUT4
ADAM22 CNKSR3 LIN7C APAF1 IL12A FKBP14 DYNLT3 ADD2 STRA6 NALF1 MAP1B ADAMTS7 DLG5 TRIM59 DNMBP CGAS MBTPS1 TGFB3 CHSY1 NFE2L3 PCMTD2 RAP2C INSIG2 TOP1 SCG5
KCTD17 PFKFB3 XIAP NMNAT2 GPR75-ASB3 GPATCH2L NXPH3 E2F7 SGMS1 IL15 ADAM17 AGPAT4 ADAMTS1 SOX17 ZNF180 SNRNP27 MEX3C EEF1AKMT2 CSNK1G3 STK33 SEPTIN10 PMAIP1 LETM2 MAP9 NOVA2
SH3RF3 LMO7 BCAP29 CKAP2L ZNF286A SEMA3A THY1 IL27RA DDHD1 BAG4 PTPN13 ZFHX3 UBA6 MIER1 RAB11FIP2 LRFN5 WDR41 CTHRC1 SP3 VAT1L MLLT11 PRDM5 TASOR TMEM106B PLXNA4
CDH13 RND3 LANCL3 TBX3 ECM2 GLRB OLFML2B ITGA6 RTL5 ITGB1 MBD5 CAMK2N1 PRKG1 SEMA7A ANK3 MYNN KLHL2 NUMB BMERB1 SNRPB2 LTK ANKAR AKAP11 KLRC1 NHERF2
GOLM2 TRIM9 POGLUT2 CCDC186 TSLIG3B ARHGAP12 TTC39C ZBTB11 ALMS1 RECQL VEZT PLOD2 SENP7 KTN1 ATXN1 MOB4 DNAJC10 PLAGL1 VCAN ZBTB8A ORC2 ATP2B1 AFAP1L2 COL22A1 EDN3
AHI1 FGF14 CNOT8 PELI1 ABTB3 BDKRB2 MSANTD4 KCTD16 PRKCI FGF2 TNR ARHGAP29 PYROXD1 SDCCAG8 HSPA13 ABCA8 KIAA0040 LHB PAPPA SLC35E4 CGB8 IRAK2 CTAGE9 SIK3 FHL1
OR2T4 KCNK9 SCAMP1 IFT80 YPEL2 TREH TET2 TTPAL BCAT1 ITPR2 TTC21B SMAD7 LUZP2 DLG3 ICA1L DCBLD1 POFUT4 HECW2 MTMR9 SGCB ST6GAL1 SPOPL ANKH DCN SUSD6
AXL UBR1 ZDHHC21 SIPA1L2 THUMPD1 ANKIB1 PRKAR2B BCLAF1 NHLH2 PKIG SFXN5 PLIN3 SPRY4 BMP2 PBX3 SVEP1 SLK SOCS4 DCHS1 CCNYL3 STRN3 SLC51B PROX1 BAZ2B ADAMTS9
QSER1 SPDL1 DCUN1D3 TVP23B HS3ST3A1 SYTL5 PTPRE KCNK10 GPC6 R3HDM1 LOX MTUS1 SLC35F4 CNKSR2 IGFBP6 ARHGAP5 LONRF2 RPGR AKR1C3 NTRK3 PRPF40A ADAM9 VAV2 OSMR HS3ST3B1
PTPN12 UNC5B CREB5 GAS1 SLC5A3 LPP FLRT2 VGLL3 KANSL1L AKR1C4 ARB2A RBMS1 BMAL2 SKIL CEP85L PMEPA1 ADD3 MTREX MATN3 PCDH11X CRIM1 CNTN2 CDC50A UHRF2 ST8SIA4
UFM1 RFFL TAL1 MBNL1 RNF128 ZNF507 TEX29 KCNMA1 GABPA SOCS5 UBTD2 ADAMTS6 JHY TBC1D23 SH2B3 LOXL2 TPM4 TLN2 WDR44 PLA2R1 TRHDE PXDN ZNF638 NEDD1 SHC3
SERPINB8 PPIG TMEM130 ARL4C TNFRSF10A COL6A3 HNRNPH3 SATB1 DDAH1 USP15 EBF2 PDGFC EXT2 EIF4G2 COL18A1 ENPEP CRISPLD2 PGM2L1 GABRD WNT9A ATOSA TXNDC9 HTR7 FZD3 ZNF354C
FCHO2 UTP14A COL4A1 BMP8B KALRN ZNF521 CXCL6 PIK3CA GSKIP NTSR1 LRRFIP1 TMEM100 POC1B-GALNT4 GRB10 RIN2 PPP3CB GJD4 VSTM4 SLC35F2 CACNA2D1 RFXAP OR2T6 ITPRIPL2 RBFOX2 LTN1
VAPB CDCP1 TRIL MOB1A SLC9A7 NLGN2 CTAGE4 PCDHGC5 FNDC4 SLC24A3 CORO2A L3MBTL3 TBC1D32 KCNA2 CCDC158 DSCAM UACA SLTM CYBRD1 BEND6 YY1 KIF5A FOXD1 EID1 P4HA1
MRTFB N4BP2 SEC24D CCP110 FAM13C WNT7B TM9SF3 TLE2 GRIA3 COL12A1 GEM TMCC3 ADORA1 BIRC8 TRIP11 BBS10 PER2 DIPK2A SLC45A1 COL13A1 MFAP5 BMPR1A HS6ST3 RTN1 SNX6
SNAI1 CDKL5 MMP19 ZNF597 CDC42EP2 REV1 SYT11 ITGA2 MAP3K7 EMILIN1 STN1 GCC2 ATF2 SERPINE1 SETD7 RASL12 TANC2 CYP1B1 NFYB TRPM3 AADAT CACNA2D3 FAR1 PRDM8 LARP6
SPOP CCDC80 RANBP6 KCNK5 CSMD2 FYTTD1 MEDAG PRDM16 TOX2 SLC39A10 TM4SF1 ZFP37 PTHLH CMTM6 ARL5B HS2ST1 MYT1 KIFAP3 TAOK1 NEGR1 RCN2 RECK RUFY2 TFPI ASPH
TCF7L2 ITGA5 MEOX1 FILIP1L ICAM5 EPN2 PAM TMED7 STARD4 CREB1 GPX8 PPP1R3G BACH1 PWWP3B COL1A2 ITSN1 TMEM87B NANOS3 CFAP54 UBE2E3 HTRA1 ALCAM UTP14C SMAD1 NDP
TVP23C-CDRT4 ECE1 PTPRG KLF7 ASB3 PAFAH1B2 TMEM131 LMBR1 STX1A STAM2 PRNP CALHM2 SSR3 DNAJC24 GRK5 HAO1 CLSTN2 GRPR RYK ID1 ARHGAP22 AFAP1 TNFAIP6 FUT8 SPOCK1
DNM1 TANK PHACTR2 OAF ARHGEF6 KLRK1 FAM3C CWC27 GRB14 CARF COL6A2 SNAPC1 CCPG1 MEOX2 ACKR3 PHTF2 ELAVL2 ERCC6L2 FAM20A LRRCC1 CER1 SNX22 SLC1A1 TMEM200A BZW1
DENND4A SPRED2 SMURF2 UTRN STAG1 EIF4E VIT PSIP1 DLG4 TENM1 CEP112 TLCD3B DNAJC18 COPB1 FAM168A KIF3B PLEKHA3 RUBCNL GAP43 DOCK1 CDH2 CLDND1 ANO4 ERLEC1 ADAM12
TMEM233 CCDC90B BEST3 PRDM10 ARL6 TAF1A FLRT3 DOK1 ADAMTSL1 ZHX3 KCNT2 NHLRC2 ZNF365 JAM2 FZD7 CFAP20DC NET1 PDZRN4 ARSJ GOPC ABHD2 GLG1 B4GALT6 GLIPR1 TET3
TNFRSF10D KIAA0753 GUCY1A1 VPS13C LAMA4 HSP90B2P ADGRL3 ADAMTS12 GABRQ DPY19L3 PKIA COL5A2 SLC14A1 BLTP3B TPM1 ROR2 GPATCH11 STEAP1B ENTPD2 FRMD6 KAT6B TGFB2 RBM7 HIC1 SMC2
CDK14 MAP1A TESC FAM135B ZNF292 KCTD18 AKAP13 PDIA6 SCARA5 CYP20A1 DDX21 CTAGE1 THRB THBS2 TCIM SMAGP SYT1 SIX4 TRPC1 UGGT2 RASA2 NTNG1 CAMK2D SPIN1 NLRP3
NUDT21 MGLL HOMER1 HIVEP3 DOCK4 RNF217 KLHL28 CFI PCNX2 CTAGE15 ESRRB LAMB1 CDR2L ARCN1 PPFIBP1 HOXB2 CTLA4 CGB2 DDX50 DIXDC1 MAP3K4 PPP3CA CBFB P4HA3 ART3
HSP90B1 TPBG

Study: PMC6683136
